Organism: Mus musculus (genes given as human orthologs)
Source: Harmonizome dataset BioGPS Mouse Cell Type and Tissue Gene Expression Profiles
Set type: cell type or tissue
Association: gene-cell type or tissue associations by differential expression of gene across cell types and tissues
Measurement: gene expression by microarray

High expression (642):
FAP, TGFB1, CXCR2, SP7, PRG3, MMP13, ELANE, NCF1, TNN, GAPT, FPR1, CEBPE, IBSP, GP9, C7orf25, CTSG, CDC25B, FGR, MPO, IFITM5, FAM156A, MMP8, EPX, APOL2, PILRB,
PRAM1, MCEMP1, OR10W1, CD177, TMPRSS3, MS4A3, BGLAP, MMP25, MPL, FCN1, KCNK9, LTB4R, MMRN1, RHD, PRG2, OMD, CAMP, PPOX, PHEX, MEPE, PPBP, GP1BB, COL11A2, ICAM4, FPR2,
PRTN3, DMP1, CPZ, CLEC1B, COL24A1, COL11A1, SOST, FOXD4, GCA, MRGPRX3, REC114, PNKP, KIF18B, E2F8, SGMS2, STX11, S100A9, SLFN12L, CXCL12, PF4, ITGA10, LTA4H, PACS1, S100A8, ATP5IF1,
ATG4A, LCN2, SEM1, CDKN2D, GSR, TSPAN33, CPOX, HMBS, GYPC, UROD, PIGQ, TREML1, XPO7, PDIK1L, RANBP10, OR6N1, SPTB, CSF3R, SLC25A37, ABCB10, WIF1, HEMGN, HBQ1, ZFPM1, ITGAM,
KERA, PGLYRP1, F10, GP5, AHSP, PGBDF, ADGRG3, RGS18, EPOR, MMP9, SLC6A4, TFR2, SATB2, NFE2, KEL, BMX, ALAS2, BTNL10P, OR8U3, GP1BA, TRIM10, SACK1C, SPTA1, GFI1B, GPR84,
CYBB, PADI4, SLC4A1, IGSF6, CLEC4E, ERMAP, TAL1, F5, PROK2, METTL21C, SLC9B2, GYPA, MEFV, RHAG, EPB42, TFDP2, GUCD1, RUNX2, SLC43A1, KLF1, DAPP1, PHETA2, UFSP1, COL13A1, FMNL1,
SLC25A51, SLC14A1, LTF, SLC19A3, VGLL2, SOX6, UBAC1, TMEM14C, TREML4, ALOX5AP, TNFSF14, ZNF652, CEACAM18, CSGALNACT2, FECH, LRG1, BNIP3L, COL1A2, C5AR2, CLEC7A, NT5C3A, PLCG2, PTPRE, ALPL, CDCA3,
YBEY, VCAM1, CCNB2, MTMR3, LMO2, RBL1, GPX1, TSPO2, BLVRB, UROS, MINPP1, CTSE, PYGL, NXPE2, COL2A1, RHOG, FAM228B, ITGA2B, TIFA, GDPD2, HDC, ANKRD2, CGA, ITGA11, CHI3L1,
EMILIN1, CHAD, ENPP6, LEPR, COL5A2, TFEC, MYBPC2, SPI1, FCGR3A, INKA1, TSSK1B, ANKRD23, CSHL1, DKK1, AMPD1, VPREB3, CACNG6, SLPI, RSAD2, MYLK2, SLC38A5, CLEC12A, CD300LF, RAB44, KMT5C,
GFI1, PRL, TARM1, TNC, GATA1, TAS1R1, ARL11, SHOX2, IL36G, NFAM1, DAPK2, LIPF, MYOT, IL1B, NOP58, CERCAM, LIPC, DNTT, ESM1, CCR3, VSTM4, FSTL3, SPARC, GNAI2, CSF2RA,
NR2F6, OLFML2B, SPPL2B, CCR2, CTSK, SLC43A3, TLN1, FAM117A, PVALB, TYROBP, ANKRD22, ALAD, SCARA3, FKBP7, FAM111A, PLBD1, HYCC1, SMAP1, SMOX, BAZ1A, EXOC6, AP3S1, G6PD, ISG20, RXFP4,
OR1M1, CCN4, COL22A1, FES, SLC71A2, TNF, RPIA, MKI67, PXN, CA1, CCNA2, MSRB1, MAN2B1, TMEM245, SPECC1, CKAP4, TRAK2, H4C9, NLRX1, CMTM7, NMNAT3, PODNL1, MAPK14, TMEM119, CYREN,
SIGLEC8, MAPKAPK3, FMOD, VWDE, LIMS1, F13A1, MPPE1, GALNS, GTPBP2, MICALL2, CCND3, RSU1, CD47, COL8A1, MYBPC1, ENGASE, ACP5, UBE2C, MYB, OR5L1, ZKSCAN2, NIN, SLC16A6, RNF144A, NKG7,
AOAH, FCER1G, GPR141, EPHA6, P2RY1, THBS4, LAIR1, MSS51, COMP, RFXANK, ANKLE1, CST7, FFAR2, ZNF705A, TMEM273, ALOX5, PRSS35, CLEC4D, KAZALD1, TMEM40, RAG1, PPP1R3D, VN1R4, FCGR2A, TNNT1,
MYH4, ACTN3, CTHRC1, PDE6B, ARAP3, PTH1R, EBI3, C5AR1, PABPN1L, VWF, MYCL, OAS3, DDI1, HCK, STAB2, LIPG, ACTL7B, ITGB3, CDH11, SFRP4, RAD51D, LILRB4, ATP1B4, NCF4, FHIP2A,
USP25, FIBIN, PTGIR, MXI1, GDA, RAB39A, ADSS1, MYO1F, ADGRE4P, DEPDC1B, TNFAIP2, MYH7, CENPA, TAS1R2, ARSB, OR8K3, ASPN, HMMR, CA2, CDK1, DCSTAMP, PLEK, ACTL7A, CGREF1, IFT140,
MED14, HIPK1, PRDX5, RBM38, ADGRE1, MRPL17, TNFRSF19, IL1RN, CDC42EP3, ERG, C1QTNF12, RELT, BPGM, CEP128, ZMPSTE24, ZNF367, PDLIM5, TM6SF1, PLAGL2, CXCR4, ANK1, RFLNB, DCAF12, MBD2, YPEL5,
H2AX, TUSC1, VAMP5, ABCA7, RPL21, ATP11B, MYOZ1, SLC40A1, FAM241A, ATP2A1, TCP11L2, MYL2, TLR2, CIMAP1D, LOX, NR1H4, PPP1R15A, HLX, TNNC1, SPIC, CKM, GPR160, TMOD4, E2F2, PCLAF,
CKMT2, TNNI1, C11orf65, SMIM3, FNDC9, NEIL3, MLIP, CDR2, TSPAN32, TNMD, PPY, LYL1, CLEC11A, CCN5, OR10A4, LILRB3, FAM241B, PPP1R42, MXD1, COX6A2, TMEM216, EMX1, CLDN15, INSC, DPYS,
BTK, GPAA1, TNNT3, ZFAND4, ARHGAP9, SAMD14, CEP152, IFRD2, RASGRP4, EMILIN2, SLC25A38, ANKRD28, ITGB2, FOXN4, PCDHGB3, PLAUR, SEC31B, FADD, ARF5, FAM220A, ARHGDIB, CSF2RB, LRRC15, TCIRG1, GCLM,
DCK, PREB, GADD45A, RNF10, PICALM, MXD3, DEGS2, MAX, SHLD1, MPEG1, CFH, ABCB4, CD33, RBM43, FOXL2, RAB32, CPNE3, SERPINF1, PLEKHO2, GHRHR, CTDSP1, FIGN, ARHGEF39, LBR, TEKTIP1,
LHX4, PHKA1, RB1, TIRAP, ARID3C, SERPINB1, PSME3, HP, MYL1, MAFG, KLHL25, CHST12, PLAC8, PRG1, GLIPR1, EIF2AK1, CD160, KLHL30, SYK, GMEB2, ALOX12, TK1, HRC, MYL11, CD300LD,
ADGRD1, MYOM2, CASQ1, MKRN1, DACH1, DNM3OS, ALOX15, RNASEH2C, S1PR4, CYP4F2, SELL, TCF19, SLC15A3, POMC, IRAK3, PRG4, CD68, PARVG, FBXO40, CD5L, APOBR, RPL3L, ZNF449, TMEM71, ALPK3,
PLOD2, ASPDH, SLA, IL18BP, MYOZ2, NAIP, CILP2, MGAM, DLX5, IL33R, TNNC2, ASB11, XIRP2, ETHE1, ST6GALNAC4, KIF21B, PAQR9, CIRSR, ADRB2, RNF130, TWIST1, SLC11A1, RAC2, CCDC71L, TMEM45A,
TMEM154, XRCC2, ATF1, SCARF2, SLC17A8, ARRB2, GPRIN2, SLC13A5, CMYA5, TNNI2, OVOL3, BSDC1, MED13L, RASGEF1C, RGS19, JPH2, TUT7, IFNAR2, TBX2, FFAR3, RIOK3, KIF23, DIAPH3, UBP1, ANAPC5,
DNA2, EBF1, SMYD1, FARP2, RAD21, ST3GAL5, CDH15, FCRL5, STRADB, PTX3, ADHFE1, B3GNT9, IL12A, ORAI1, CEP76, GALNT1, CCDC12

Low expression (383):
PGA5, MORN1, TENM4, SAMD10, PTPRT, STAC2, LAMA5, LIMK1, ANKMY2, CCNY, MEAK7, NSG1, IDS, CDH22, NEDD4L, RALGPS1, PRPF40B, PSORS1C2, HYI, SEMA4F, CDKL2, FANCE, GTF2H5, NAA25, SMAD5,
CHIA, CC2D1A, CTTNBP2NL, TMEM150A, BRI3BP, GALT, C12orf43, ZMAT1, ELAC2, CCL24, SLC51A, PAM, NAA35, ZNF22, TWIST2, ALKBH6, PAK3, RAP1GAP, AAK1, PCGF1, FAM120B, PIGH, HBEGF, B9D1, SLC26A6,
EGFL8, ARHGAP32, DGCR2, TRO, TEN1, ZMYM4, PTGES3, ANKRD65, SLC49A4, HR, INVS, L2HGDH, CACFD1, TM7SF2, FPGT, MBIP, ZXDC, SPR, LMX1A, HEPACAM2, NEK1, PEX6, HCN2, CCDC120, FAM227A,
PEAK1, ELMOD3, TPBG, GRPEL2, PNKD, UBE2E2, FOXJ3, HIPK3, TMEM230, MRPL38, CHCHD6, PRM3, LRFN3, ZNF12, CATSPER2, SBDS, LGI2, ERGIC3, CYB5B, METTL27, CISD3, MCCC2, ZFTRAF1, DDX19B, JUN,
ZCCHC14, ECHDC2, CCDC33, SIGMAR1, STAU1, ZNF267, PLD2, WDR41, ZNF799, IGSF5, IRF2BPL, HAUS7, FAHD2A, MRGPRF, KREMEN1, RHOBTB2, AP1G1, ZC3H7B, RAVER1, TACR1, CYP51A1, DDT, ADCK5, UBQLN1, ACTL9,
BAG5, TREH, IFT54, SCNM1, TMEM35A, ACTR8, ZNF2, WASF3, TJAP1, SGSM3, MMP17, MVK, DOCK7, NAA30, MRPS26, KCNJ15, INSIG1, ZNF664, ATP2C2, SYT13, RHOT1, GNL3L, PIM3, ADPRS, PRDM16,
HELQ, CLSTN1, MAN1A2, OTUD6B, CDH4, BPNT1, AAMP, PTPRU, PI4K2A, SYNJ2BP, DPYSL5, RETN, SGTB, CYSRT1, INO80B, RAB5A, MON1A, CIART, MEGF6, CARD11, SGCD, TLE1, GUK1, METTL16, UTP4,
TBCC, LY6G6E, ACBD4, TMEM201, LTAP1, CRLS1, USP10, MRPS6, POGLUT1, ATP1B2, CBR1, FAH, PES1, TAT, ECPAS, IGF2BP2, DISP1, CFAP69, CEL, EDF1, PDE11A, EIF2B5, ALX3, ATP10A, DRC5,
CRB2, UTS2R, CDK10, DCBLD2, DST, ECEL1, NECTIN2, MZT2A, MRPS18A, LRRC56, NKX2-1, MYORG, TRIM37, RNF121, TIMCC, NUDT2, ZNF286A, CAPN15, CHAT, RBX1, CHMP7, RNF185, SLC37A1, RRN3, CDIPT,
FAM181B, TRAPPC3, AKT1S1, FARP1, RABGAP1, DUSP11, QDPR, UBE3C, ZNF512, CAPRIN2, OPN1MW, GET3, FBF1, FSD1L, NPLOC4, RAB11FIP2, GPT, WDR4, COPRS, RRP9, CSNK1A1, FKBPL, VPS37A, POLRMT, PTK7,
KCNH1, AGPAT3, DUSP4, MCMDC2, TIMM29, TMED7, IPO4, DNAJC4, HMGCS1, GGPS1, MKRN2, INO80, DCAF4, WDR11, PLPBP, DHRS7B, STK38L, C20orf141, ADI1, ATN1, GRIN1, VPS9D1, TMEM62, MAOA, SNAP47,
CNIH3, PRODH, TJP2, MTTP, TRMT1L, LIMS2, GTF2IRD2, MFSD2A, ARL2, TIMM9, LRRN2, FBXL4, EMC4, SFXN4, UTP6, DIXDC1, COPS6, SLC1A4, TCTN3, SBSN, MLF2, RGS17, ZNF878, LHFPL5, MPP3,
MAPK8IP3, CRYGC, PRKACA, PDIA6, HDHD3, RAB3GAP1, ATXN2, RUSC1, PDXK, EXOC6B, FGD1, ZDHHC1, BLCAP, PFDN2, C20orf96, RBMS2, CABP2, MSX2, PTRHD1, SNAPC1, LRRC41, ZFYVE28, PANX1, NADSYN1, GRSF1,
TUSC2, POMGNT1, SLC7A1, STUB1, CLOCK, TTC22, FBXO44, IFT74, USP40, CDC50A, PMM1, SCGB1C1, TMEM214, HOOK1, TMEM59L, ADORA2B, LETM1, DNAAF9, SEL1L, NMT2, BORCS7, SLC37A3, KIAA1328, NUDT14, HDHD2,
PACRGL, MTOR, CLPP, TMEM67, ARF3, TIAM2, CARMIL1, KIF9, PPP1R1A, MTX2, C9orf78, NBEA, IPO8, TMED4, RCBTB1, PPP2R2B, PTP4A1, SKP1, TULP4, ST3GAL3, NFASC, CRX, F3, USP31, GATB,
EGFR, C9orf85, MPV17, DIPK1C, OR2A14, PLEKHA8, PEX5, FRS3

Gene set: bone
The hard form of connective tissue that constitutes the majority of the skeleton of most vertebrates; it consists of an organic component (the cells and matrix) and an inorganic, or mineral, component; the matrix contains a framework of collagenous fibers and is impregnated with the mineral component, chiefly calcium phosphate (85 per cent) and calcium carbonate (10 per cent), which imparts the quality of rigidity to bone. (BRENDA Tissue and Enzyme Source Ontology, BTO_0000140)
